PD227056
Homo sapiens, Probes & Drugs

Targets (4):
- THRB (thyroid hormone receptor beta): biochemical pActivity 4.75
- LMNA (lamin A/C): biochemical pActivity 5.0
- POLB (DNA polymerase beta): biochemical pActivity 6.55
- MAPT (microtubule associated protein tau): biochemical pActivity 5.35
